# ciliary localization defective

Organism: Caenorhabditis elegans
Source: WormBase phenotype annotations

Proteins show defects in their localization in the cilia compared to control animals.

Genes whose perturbation gives this phenotype (5):
- oxy-5 (uncharacterized protein): (allele) WBPaper00040278
- cil-7 (CILiary localization): (allele) WBPaper00046900
- klp-6 (Kinesin-like protein): (allele) WB:WBVar00600718
- ccpp-1 (Cytosolic carboxypeptidase 1): (allele) WBPaper00040278
- inpp-5K (Inositol polyphosphate 5-phosphatase): (allele) WBPaper00035231

Identifier: WBPhenotype:0002038
Parent terms: is a ciliated neuron physiology variant
